spermatogenic failure 86
Rattus norvegicus, Rat Genome Database disease ontology annotations

A spermatogenic failure characterized by acrosomal defects of the spermatozoa, resulting in oocyte activation deficiency and fertilization failure, that has material basis in homozygous or compound heterozygous mutation in the ACTL7A gene on chromosome 9q31.3.

Identifier: DOID:0070585
Synonyms: SPGF86
Parent terms: is a autosomal recessive disease; is a spermatogenic failure
Evidence codes: ISO sequence orthology

Genes annotated directly (1):
- Actl7a (actin-like 7a): ISO from OMIM; ISO from ClinVar PMID:25741868
